Organism: Homo sapiens
Source: CellMarker 2.0
Tissue: Brain
Condition: normal

Marker genes (174):
- ABI3BP: experiment (PMID 33028830)
- ACHE: experiment (PMID 34259569)
- ADARB2: experiment (PMID 33028830)
- ALDH1L1: review (PMID 32840654)
- APOE: review (PMID 32840654)
- AQP4: experiment (PMID 34048549); review (PMID 32840654)
- ARF3: experiment (PMID 34376242)
- ARMH4: reported as C14orf37; single-cell sequencing (PMID 26060301)
- ASCL1: experiment (PMID 32483223)
- ATP6V1A: experiment (PMID 34376242)
- BCL11B: reported as CTIP2; experiment (PMID 31168097, 32483223, 33723434)
- BEX3: experiment (PMID 32070434)
- CACNA2D1: experiment (PMID 33008897, 34376242)
- CACNA2D2: experiment (PMID 33008897)
- CALB1 (calbindin 1): experiment (PMID 33028830)
- CALB2: experiment (PMID 33028830); review (PMID 33259802)
- CBLN1: experiment (PMID 33028830)
- CCK: experiment (PMID 32070434, 33028830)
- CD24: experiment (PMID 32483223)
- CD68: review (PMID 32840654)
- CDO1: single-cell sequencing (PMID 26060301)
- CHAT: experiment (PMID 33711266)
- CNTN4: single-cell sequencing (PMID 26060301)
- COBL: single-cell sequencing (PMID 26060301)
- CRH (corticotropin releasing hormone): experiment (PMID 33028830)
- CX3CR1: experiment (PMID 34048549); review (PMID 32840654)
- DACH2 (dachshund family transcription factor 2): experiment (PMID 33028830)
- DCL: experiment (PMID 22605579)
- DCN: experiment (PMID 34048549); single-cell sequencing (PMID 26060301)
- DCX: experiment (PMID 31978324, 32483223, 32632204, 34624206)
- DLX1: single-cell sequencing (PMID 26060301)
- DLX2 (distal-less homeobox 2): single-cell sequencing (PMID 26060301)
- DLX5: single-cell sequencing (PMID 26060301)
- DLX6: single-cell sequencing (PMID 26060301)
- DPYSL5: single-cell sequencing (PMID 26060301)
- EGFR: single-cell sequencing (PMID 26060301)
- ELAPOR1: reported as KIAA1324; single-cell sequencing (PMID 26060301)
- ENO2 (enolase 2): experiment (PMID 30867424, 32483223); single-cell sequencing (PMID 27587997)
- EOMES: review (PMID 34185323)
- EPHA7: experiment (PMID 34376242)
- FLT1: review (PMID 32840654)
- FOS: experiment (PMID 32483223)
- FOXG1: experiment (PMID 32483223)
- GABBR1: experiment (PMID 32483223)
- GABRA1: experiment (PMID 33711266, 34259569)
- GAD1: experiment (PMID 32341540); review (PMID 32840654)
- GAD2: experiment (PMID 32341540, 32483223); review (PMID 32840654, 33259802, 34919646)
- GFAP (glial fibrillary acidic protein): experiment (PMID 24142904); review (PMID 32840654)
- GLRA2: single-cell sequencing (PMID 26060301)
- GRIA1: experiment (PMID 33008897)
- GRIA3: single-cell sequencing (PMID 26060301)
- GRIK1: review (PMID 34919646)
- GRIN1: experiment (PMID 33008897); review (PMID 32513247, 32840654)
- GRIN2B: experiment (PMID 33008897); review (PMID 32840654)
- GXYLT2: experiment (PMID 33028830)
- HPGD: experiment (PMID 33028830)
- HS3ST3AT: experiment (PMID 33028830)
- HTR2C (5-hydroxytryptamine receptor 2C): experiment (PMID 33028830)
- HuC/D: experiment (PMID 35109872)
- ID2: experiment (PMID 33028830)
- INA: experiment (PMID 32483223)
- ISOC1: experiment (PMID 33028830)
- JAG1: experiment (PMID 32483223)
- KCNK1: single-cell sequencing (PMID 26060301)
- KCNS3: experiment (PMID 34048549)
- KNSTRN: reported as SKAP; experiment (PMID 34048549)
- LAMP5: experiment (PMID 33028830)
- LCP2: experiment (PMID 33028830)
- LGR5: experiment (PMID 33028830)
- LHX6: experiment (PMID 33028830)
- LNX1: single-cell sequencing (PMID 26060301)
- LRRTM3 (leucine rich repeat transmembrane neuronal 3): single-cell sequencing (PMID 26060301)
- MAP1B: experiment (PMID 32070434)
- MAP2: experiment (PMID 24142904, 30867424, 31168097, 32483223, 32788587, 34061592, 34459315, 35262217); review (PMID 33888112)
- MAPT: experiment (PMID 31978324, 32483223, 35289477); review (PMID 35286370)
- MARK4: experiment (PMID 16973293)
- MBP: review (PMID 32840654)
- MEPE: experiment (PMID 33028830)
- MHC class I: experiment (PMID 26093165)
- MOG: experiment (PMID 34048549); review (PMID 32840654)
- MRC1: experiment (PMID 34048549)
- MSI1: experiment (PMID 32483223)
- MYT1L: experiment (PMID 34048549)
- NCAM1: experiment (PMID 32483223, 33008897)
- NCDN: experiment (PMID 34376242)
- NCKAP5: experiment (PMID 33028830)
- NEFL: experiment (PMID 34376242)
- NELL1: single-cell sequencing (PMID 26060301)
- NES: experiment (PMID 32694205)
- Nestin: experiment (PMID 24142904)
- NESTIN: review (PMID 34185323)
- NETO2: experiment (PMID 34376242)
- NEUROD2: experiment (PMID 32632204)
- NEUROD6: experiment (PMID 31974223, 32632204)
- NFASC: single-cell sequencing (PMID 26060301)
- NMBR: experiment (PMID 33028830)
- NOG: experiment (PMID 33028830)
- NOS1: experiment (PMID 33028830)
- NPY: review (PMID 33259802)
- NR2F1: experiment (PMID 32483223)
- NRG1: experiment (PMID 33028830)
- NRGN: experiment (PMID 32070434)
- NRSFS: experiment (PMID 33028830)
- NSF: experiment (PMID 34376242)
- NXPH1: single-cell sequencing (PMID 26060301)
- OLIG1: review (PMID 32840654)
- OLIG2: review (PMID 32840654)
- OPRM1: experiment (PMID 33028830)
- PAX6: experiment (PMID 30581079, 33028830)
- PDGFRA: review (PMID 32840654)
- PELN: experiment (PMID 33028830)
- PNMA2: experiment (PMID 34376242)
- PNOC: single-cell sequencing (PMID 26060301)
- POU3F2: experiment (PMID 32483223)
- PREPL: experiment (PMID 34376242)
- PRKAA2: experiment (PMID 34376242)
- PROX1: experiment (PMID 31501549)
- PTBP2: experiment (PMID 34459315)
- PVALB: experiment (PMID 33028830)
- RBFOX1: experiment (PMID 31768052)
- RBFOX3: experiment (PMID 31618642, 32341540, 32483223, 34048549)
- RELN: experiment (PMID 32632204); single-cell sequencing (PMID 26060301)
- RNXN2: experiment (PMID 34259569)
- SATB2 (SATB homeobox 2): experiment (PMID 31168097, 31501549, 32341540)
- SCGN: review (PMID 33259802)
- SCN1A: review (PMID 34185323)
- SCN3A: review (PMID 34185323)
- SEMA3C (semaphorin 3C): experiment (PMID 33028830)
- SHANK3: experiment (PMID 34259569)
- SLC10A4: single-cell sequencing (PMID 26060301)
- SLC17A6: experiment (PMID 32341540); review (PMID 34919646)
- SLC17A7: experiment (PMID 32341540, 33711266); review (PMID 32840654)
- SLC1A2: review (PMID 32840654)
- SLC1A3: review (PMID 32840654)
- SLC32A1: experiment (PMID 32341540)
- SLITRK1: single-cell sequencing (PMID 26060301)
- SNAP25: experiment (PMID 32341540); review (PMID 32513247)
- SNRPN: experiment (PMID 34376242)
- SOX1: experiment (PMID 30581079)
- SOX10: review (PMID 32840654)
- SOX11: experiment (PMID 32483223)
- SOX2: experiment (PMID 31978324); review (PMID 34185323)
- SOX6: experiment (PMID 33028830)
- SOX9: experiment (PMID 31974223)
- SST: experiment (PMID 33028830); single-cell sequencing (PMID 26060301)
- SSTR1: experiment (PMID 33028830)
- STK32A: experiment (PMID 33028830)
- STMN2: experiment (PMID 31693905, 32341540, 32632204, 33230203, 35016005)
- STMN3: experiment (PMID 34376242)
- SULF1: experiment (PMID 33028830)
- Synapsin1: experiment (PMID 34259569)
- SYNE1: experiment (PMID 34459315)
- SYP: single-cell sequencing (PMID 27587997)
- SYT1: review (PMID 32513247)
- TAC1: experiment (PMID 33028830)
- TAC3: experiment (PMID 33028830)
- TBR1: experiment (PMID 34624206)
- TH: experiment (PMID 33028830, 33711266); review (PMID 34919646)
- THU1: experiment (PMID 31693905)
- THY1: experiment (PMID 34376242)
- TMEM130: experiment (PMID 31693905); single-cell sequencing (PMID 26060301)
- TRHDE: experiment (PMID 33028830)
- TUBB3: experiment (PMID 32483223, 34376242); review (PMID 34185323)
- TYR: experiment (PMID 33028830)
- TYROBP: review (PMID 32840654)
- UBE3A: experiment (PMID 34376242)
- UCHL1: experiment (PMID 34376242)
- VCAN: review (PMID 32840654)
- VDAC3: experiment (PMID 34376242)
- VIM: experiment (PMID 31978324)
- VIP: experiment (PMID 33028830)
- YWHAG: experiment (PMID 34376242)
- YWHAH: experiment (PMID 34376242)
- β-III-Tubulin: experiment (PMID 34259569)

Cell type: Neuron, Brain
Cell Ontology: CL:0000540
Papers: Neurogenesis in the adult human hippocampus. Nature medicine 1998 (PMID 9809557) | Distinct expression pattern of microtubule-associated protein/microtubule affinity-regulating kinase 4 in differentiated neurons. Neuroscience 2006 (PMID 16973293) | Doublecortin and doublecortin-like are expressed in overlapping and non-overlapping neuronal cell population: implications for neurogenesis. The Journal of comparative neurology 2012 (PMID 22605579) | The beneficial effect of encapsulated human adipose-derived stem cells in alginate hydrogel on neural differentiation. Journal of biomedical materials research. Part B, Applied biomaterials 2013 (PMID 24142904) | A survey of human brain transcriptome diversity at the single cell level. Proceedings of the National Academy of Sciences of the United States of America 2015 (PMID 26060301) | Properties of human central nervous system neurons in a glia-depleted (isolated) culture system. Journal of neuroscience methods 2015 (PMID 26093165) | Gene Expression Analysis of Neurons and Astrocytes Isolated by Laser Capture Microdissection from Frozen Human Brain Tissues. Frontiers in molecular neuroscience 2016 (PMID 27587997) | Neuron loss and degeneration in the progression of TDP-43 in frontotemporal lobar degeneration. Acta neuropathologica communications 2017 (PMID 28877758)
